Q fever
Mus musculus, Alliance of Genome Resources disease annotations

A primary bacterial infectious disease that is a zoonotic infectious disease affecting multiple organs, has material basis in Coxiella burnetii, which is transmitted by inhalation of air contaminated by barnyard dust containing dried placental material, birth fluids, or excreta of infected herd animals, transmitted by ingestion of contaminated milk, transmitted by tick bites and transmitted by contact with infected person. The infection has symptom fever, has symptom headache, has symptom cough, has symptom pleuritic chest pain, has symptom myalgia and has symptom arthralgia.

Identifier: DOID:11100
Synonyms: Acute Q Fever; Acute Q Fevers; Chronic Q Fever; Chronic Q Fevers; Coxiella burnetii Fever; Coxiella burnetii Fevers
Parent terms: is a primary bacterial infectious disease; is a Gram-Negative Bacterial Infections
Evidence codes: IEA electronic annotation

Associated genes (1):
- Ada (adenosine deaminase): marker via orthology, IEA based on ADA (Hsa)
